transport of virus in host, tissue to tissue
Arabidopsis thaliana, Gene Ontology annotations

The transport of a virus between tissues in a multicellular organism.

Identifier: GO:0046741
Synonyms: spread of virus within host, tissue to tissue; tissue to tissue spread of virus within host; viral spread within host, tissue to tissue
Parent terms: is a transport of virus in multicellular host
Aspect: biological process
Evidence codes: IDA direct assay; IMP mutant phenotype

Genes annotated directly (3):
- CRL (crumpled leaf): involved in, IMP PMID:19840398
- RTM1 (Mannose-binding lectin superfamily protein): involved in, IMP PMID:10618445; IDA PMID:10760245; IDA PMID:20478894
- RTM2 (HSP20-like chaperones superfamily protein): involved in, IDA PMID:10760245
